GO term: L-aspartate transmembrane transport
Species: Rattus norvegicus
Database: Gene Ontology annotations
Description: The directed movement of L-aspartate across a membrane by means of some agent such as a transporter or a pore.
Identifier: GO:0070778
Parent terms: is a aspartate transmembrane transport; is a L-alpha-amino acid transmembrane transport
Child terms with annotated genes: L-aspartate import across plasma membrane (6)
Aspect: biological process
Evidence codes: IBA biological aspect of ancestor; IEA electronic annotation; ISO sequence orthology

Genes annotated directly (2):
- Slc1a1 (solute carrier family 1 member 1): involved in, ISO
- Slc1a2 (solute carrier family 1 member 2): involved in, IBA

Genes annotated directly: involved in, IEA (6):
- Slc13a3 (solute carrier family 13 member 3)
- Slc25a12 (solute carrier family 25 member 12)
- Slc25a13 (solute carrier family 25 member 13)
- Slc25a18 (solute carrier family 25 member 18)
- Slc25a22 (solute carrier family 25 member 22)
- Ucp2 (uncoupling protein 2)

Further genes annotated to more specific terms (4):
- Slc1a3 (solute carrier family 1 member 3)
- Slc1a4 (solute carrier family 1 member 4)
- Slc1a5 (solute carrier family 1 member 5)
- Slc1a6 (solute carrier family 1 member 6)
